Cowpox virus CPXV019 protein (gene: CPXV019 CDS)
Homo sapiens, Enrichr library Virus-Host PPI P-HIPSTer 2020

Set type: human proteins that interact, or are predicted to interact, with a virus or viral protein
Resource: http://phipster.org/

Genes (356):
KANK2, PRKCA, NFKBIZ, AGAP2, ANKRD34A, CLK2, MAPK12, AGAP3, SOWAHD, PSKH1, TUBA1B, ANKRD40, BARD1, TRANK1, ANKRD63, BRSK1, NRARP, NIM1K, ASAP1, PIK3AP1, ANKRD20A3P, PRICKLE1, ZDHHC17, CDK11A, ASB18,
DDR2, ANKRD30A, ANKRD23, ANKRD36B, CASP3, MIB2, POTEG, CASP8, CASKIN1, MAP3K6, ACAP1, PLK1, ANKRD20A1, TRPV2, GRK5, HIPK4, ANKEF1, ANKDD1A, PAK2, TRPV5, ANKRD44, RNASEL, WTIP, ASAP3, BCL3,
CTTNBP2, ERF, TANC1, ANKS6, CDK6, PLA2G6, ANKRD52, ANKRD11, TONSL, ANKRD26, PAK1, CDK15, POTEB2, LIMS2, HACE1, FEM1C, RB1, ANKRD31, PRKG2, POTEM, ANKRD26P1, FEM1A, ANKRD46, MINK1, CAMTA1,
SNCAIP, SOWAHB, ABTB1, CDKN2A, PPP1R12A, ASB3, TEX14, OSBPL1A, ANKRD34C, ANKRD27, TP53BP2, TRPC1, PPP1R13L, GIT2, ANKRD65, ANKRD1, ANK3, PPP1R12C, POTEE, TUBA3E, GPANK1, CASP5, MPHOSPH8, RAI14, ASB12,
ANKS4B, ANKRD2, ANKRD12, CASP9, CASP4, USH1G, ANKRD13C, AGAP4, A8MYG8, OSTF1, CAMTA2, TUBA3C, IBTK, CASP2, ANKZF1, ASB10, NOTCH1, NFKBIA, MELK, PLK3, SLF1, NOTCH4, KRIT1, ANKHD1, ANKRD29,
CDKN2B, ANKAR, ERBB4, RBL2, MAST4, CLIP4, ASB11, GATA6, ASB9, SHANK1, MYO3B, TRPC5, DYRK1A, NUDT12, POTEC, ANKRD24, ANKRD13B, TUBB2B, ANKRD7, ASPG, ANKS1B, ERBB3, ANKRD20A4P, GABPB2, DYRK3,
ASB15, ANKRD35, ANKRD20A2P, ANKRD9, ANKS1A, TRPA1, ANKRD10, ANKRD6, TUBB8, ANKS3, CDK16, RBPJ, CDKN2C, EHMT1, ETS2, CDK1, TUBA4B, ASZ1, ANKRD50, POTEI, NOTCH3, ANKDD1B, ANKRD30B, PSMD10, POTEJ,
RBL1, TUBB4B, TNKS2, ANKRD18A, LATS1, PRKCQ, ABTB3, GABPA, ESPN, ASB14, ASB6, ERBB2, STK25, MAPK4, ACAP2, NFKBID, CDK11B, PPP1R13B, EHMT2, PPP1R16A, ANKRD30BL, NFKBIE, SHANK3, RFXANK, POTEF,
ANKMY1, ANKRD16, PRKACB, REL, PAK3, PRKCH, ASB5, TUBB1, TNKS, ASB16, PPP1R16B, PLK2, CDKL1, ACBD6, NEK9, KIDINS220, BANK1, OTC, PRKCD, TUBB4A, NOTCH2, ESPNL, PRKY, MAST3, CLIP3,
ANKFN1, CASP10, ANKRD60, STK33, LRRK1, Q5SRD3, TNNI3K, ANKRD19P, POTEA, POTED, ANKRD37, A6NKZ8, NFKB1, STK24, TRPV6, MAPK3, NFKB2, POTEB, SOWAHC, GRK1, MIB1, CILK1, DZANK1, ELK4, ANKRD20A5P,
Q5T2P9, KANK1, MAST1, RIPK4, ANKRD22, VAMP7, PPP1R12B, ANKRD53, ANKRD28, ANKRD13A, AGAP1, ANK1, ANK2, LRRK2, CASKIN2, AGAP11, GABPB1, MTPN, MAPK6, ZDHHC13, ILK, ANKRD62, KANK3, ANKFY1, ANKRD36C,
ANKRD17, ANKIB1, ANKK1, ASB8, TUBA4A, INVS, FEM1B, TRPC4, BCORL1, MYO16, PRKX, ANKRD34B, ANKLE1, ANKRD54, CLPB, CDKN2D, TUBA1A, DGKZ, ANKRA2, A8MQB9, ANKRD20A8P, ANKRD33B, TUBB2A, ACAP3, DGKI,
PNCK, RNF113B, ANKRD61, MAP3K8, HECTD1, IRAK2, TUBA1C, ASB4, PRICKLE2, TRPC6, ASB1, ANKMY2, CASP7, CDC42BPG, GLS, CASP12, ANKRD39, TRIM10, ANKLE2, CDK2, FANK1, ANKRD42, UACA, BCOR, CASP1,
ANKRD33, PRKG1, POTEH, TANC2, ASB7, KANK4, ANKRD66, DAPK1, GLS2, ASB13, TRIO, TNIK, RELA, AGAP7P, NFKBIB, PRKACG, PPP1R27, PCGF6, TUBB6, ABTB2, ANKRD55, TUBA8, ANKRD36, CASP14, PRKCI,
ANKRD49, AGAP5, ASB2, NFKBIL1, ANKRD18B, MAP3K1
